Organism: Homo sapiens
Source: Gene Ontology annotations
Aspect: biological process
Evidence codes: IBA biological aspect of ancestor

Genes annotated directly (1):
- GPHN (gephyrin): involved in, IBA

GO term: glycine receptor clustering
The receptor clustering process in which glycine receptors are localized to distinct domains in the cell membrane.
Identifier: GO:0072579
Parent terms: is a neurotransmitter-gated ion channel clustering; part of postsynaptic membrane organization
